Organism: Rattus norvegicus
Source: miEAA, MNDR mature

microRNAs (2):
- rno-miR-146a-5p
- rno-miR-30b-5p

microRNA set: Coronary artery disease
